Transcription factor: SPI1 (Spi-1 proto-oncogene)
Species: Homo sapiens
Database: ChEA3 tissue library, breast
Content: genes co-expressed with the factor in samples of this tissue

Co-expressed genes (300):
ITGAX, ITGB2, TYROBP, PLCB2, LGALS9, MYO1F, LAPTM5, ADA2, HLA-DRB1, IFI30, STAB1, ALOX5, CSF1R, CD74, C1QC, ADAP2, HLA-DQB1, CIMAP1B, CD14, THEMIS2, TYMP, PLEKHO2, NFAM1, DOK3, MPEG1,
HLA-DMA, MYO1G, TCIRG1, CCR1, LILRB2, C1QB, PARVG, PTPN6, SLC15A3, OSCAR, CYTH4, CYBB, FGR, ARHGAP30, CTSS, FES, IL10RA, RNASE6, ARHGEF1, SASH3, HLA-DRA, NCKAP1L, HLA-DPA1, LCP2, RASSF2,
NCF4, CHKB, FCGRT, LSP1, LILRB4, APOE, HK3, TNFRSF14, C3AR1, ARHGAP4, AIF1, MICAL1, SLAMF8, LMO2, SHFL, CCDC88B, SLCO2B1, CORO1A, MAN2B1, LILRB3, SLC7A7, C5AR1, LRRC25, LYZ, NAPSB,
CD53, GSDMD, ARHGAP45, PILRA, TNFSF12-TNFSF13, PPP1R12C, PTP4A3, RNASET2, TUBGCP6, TMEM259, SH2D3C, TMEM176B, NCF1C, IRF8, CD300A, MYO9B, VSIG4, SCO2, ACP5, GAS7, RASAL3, SERPINF1, CSF3R, DENND3, AEBP1,
CD4, PARP10, SPPL2B, C1orf162, FCN1, IRF5, LMF2, LZTR1, RP11-848G14.5, APOL3, LAIR1, SLC11A1, FCGR3A, TYK2, C1QTNF5, VASH1, MMP25, HDAC10, LRCH4, SIGLEC9, GLIPR2, PALD1, ADAMTS10, SELL, FAM78A,
NPIPB5, ABCA7, ARAP1, IFITM2, RNPEPL1, TTLL3, TNK2, STAT6, CLASRP, FHIP2B, SERPING1, TRABD, JAK3, CD163, YJU2B, RALGDS, EML3, MIB2, ZMIZ2, DOCK2, RIN3, CYP27A1, NPIPB3, MAFB, TECPR1,
ABHD17A, BGN, NCF2, COL6A2, RARRES2, ENG, GRAMD1A, SLA, MMP19, PECAM1, FOLR2, RP11-274B21.3, STX4, CYBC1, FMNL1, FCGR2B, LCP1, MAPK8IP3, CHKB-CPT1B, DERL3, PCOLCE, YPEL3, ZNF775, RP11-231C14.4, ISLR,
ITGAL, ADCY4, AKAP17A, RP1-229K20.5, CFP, IL16, RP11-925D8.3, LY86, NISCH, CSF2RB, TMC8, HLA-F, IGHG3, PCED1A, CD93, MS4A4A, ARHGEF6, LAT2, KCNAB2, CAMTA2, IGSF6, SAP25, MTCO3P23, MMP9, ARSA,
HDAC7, NRROS, CPT1B, SIRPB1, EMILIN1, MS4A6A, GLI4, ABTB1, TAFAZZIN, LILRB5, COL6A1, IRF7, HLA-DRB4, CD1D, LENG8, MTND3P12, RHBDF2, TNFSF12, VILL, RNASE2, HEXD, RAB3IL1, CLEC10A, AQP9, TEPSIN,
C1RL, LIMD2, HLA-DOA, HLA-E, C1R, SHC2, FPR3, RNASE1, ZBTB48, MXRA8, PLXNC1, HTRA3, RFNG, PTPN7, MTND5P32, AC006946.12, P2RY13, TMEM204, TLE5, CD300LB, MAN2C1, LILRB1, DENND6B, TLR8, FASTK,
ECHDC2, KCTD9P1, USP20, DHX58, TREM1, IDUA, NFATC4, RHOT2, PLD3, MAU2, RP11-514P8.6, SLC38A10, FXYD6, ADAMTS2, RP11-272L13.4, GABBR1, MYO15B, MTMR9LP, NLRC5, TMC6, HAVCR2, IRAK3, TBC1D10C, OLFML2B, GIMAP6,
ENGASE, ARHGEF25, TSPOAP1, STING1, PLA2G4B, PLVAP, CLCN7, XAF1, RCN3, FAM193B, C1S, SNRNP70, KMT2B, PIP5K1C, ZSCAN18, PPP6R2, CENPUP2, NRBP2, CXXC1, CAPN10, WASHC1, TBC1D17, DCHS1, TAPBP, EVI2B
